# NONHSAG005146

Organism: Homo sapiens
Source: miEAA, NPInter mature

microRNAs (7):
- hsa-miR-1224-3p
- hsa-miR-1271-3p
- hsa-miR-155-3p
- hsa-miR-182-3p
- hsa-miR-27b-3p
- hsa-miR-494-3p
- hsa-miR-96-5p
